Gene list: SQSTM1
Organism: Homo sapiens
Source: Harmonizome dataset Hub Proteins Protein-Protein Interactions
Set type: hub protein
Association: protein-hub protein associations from aggregated protein-protein interaction data
Measurement: association by data aggregation
sequestosome 1. This gene encodes a multifunctional protein that binds ubiquitin and regulates activation of the nuclear factor kappa-B (NF-kB) signaling pathway. The protein functions as a scaffolding/adaptor protein in concert with TNF receptor-associated factor 6 to mediate activation of NF-kB in response to upstream signals. Alternatively spliced transcript variants encoding either the same or different isoforms have been identified for this gene. Mutations in this gene result in sporadic and familial Paget disease of bone. [provided by RefSeq, Mar 2009] (NCBI Entrez Gene Database, 8878)
Link: http://www.ncbi.nlm.nih.gov/gene/8878

Genes (163):
PIK3CA, NSUN4, ERCC2, DLG4, NCOR1, WDFY3, GTF3C3, GSK3B, NTRK1, SYNE3, GABRR2, SARS2, CDK1, MAPK14, IKBKB, CRNN, MAP1LC3B, GABARAPL2, GRIA2, ERCC5, MRPL38, RPS27A, SNCA, GRIN2A, PRKCZ,
NIPSNAP2, FAU, YME1L1, HADHB, LCK, RIPK1, CHEK1, COX11, NTRK3, ACVR1, UBC, STXBP1, TMX1, NEFM, NIPSNAP1, PDE4A, EPDR1, CAMK2G, LLGL1, MAPK1, TMEM160, LAGE3, GABARAP, TRIM63, PAWR,
HACD3, SMURF2, MBP, SMURF1, GRIA3, ANXA1, MICU2, TWNK, KRT73, GRIA1, CASP8, MAP3K2, PRKCI, TRMT61B, IKBKG, PARS2, GBP1, YWHAZ, RELN, ASPH, CDC45, SH3GLB1, EPPK1, ENPP1, MAP2K5,
ULK1, TRIM21, SPRED2, SMAD4, HSPA8, NDUFS2, POC1B, STK3, CLPB, TCEAL2, PTPRJ, STK4, NR2F2, MICU1, MALT1, ULK2, PSMD4, TMLHE, PLEC, HADHA, MYC, SMAD2, MEIS2, CAMK2D, RAD54L2,
BMPR1B, CEP78, FKBP14, MYD88, CDC37, MAP1LC3A, SMAD3, GRB14, EMILIN3, TKT, MARK2, BLOC1S5, HTT, CAMK2A, UBB, GABRR1, CDK2, DIP2B, NTRK2, SMAD1, CHRNA7, TRADD, VIM, SHANK1, NDUFA5,
TRAF6, MAP3K3, GTF3C1, CYLD, NBR1, PROC, MAPK3, TGFBR1, KCNAB2, MRPS9, MAP1LC3C, ERCC3, KEAP1, RAD23A, IRAK1, UBA52, CAMK2B, ZNF274, KRT4, TTN, OSBPL8, GPC4, CTNND1, BAG3, GABARAPL1,
GLG1, SQSTM1, TNFRSF1A, IRF8, NGFR, ABHD10, TOE1, INA, TNFRSF10A, SRRM2, MAPT, AJUBA, SAV1
